Pathway: CDC42 GTPase cycle
Species: Rattus norvegicus
Database: Reactome, Enrichment Map gene sets
Identifier: R-RNO-9013148.1
Note: members projected from human orthologs

Genes (93):
AABR07032856.1, Abr, Arap1, Arap2, Arap3, Arhgap1, Arhgap10, Arhgap17, Arhgap20, Arhgap21, Arhgap22, Arhgap24, Arhgap26, Arhgap27, Arhgap29, Arhgap30, Arhgap31, Arhgap32, Arhgap33, Arhgap35, Arhgap4, Arhgap40, Arhgap42, Arhgap44, Arhgap45,
Arhgap5, Arhgap9, Arhgdia, Arhgdib, Arhgdig, Arhgef10, Arhgef11, Arhgef12, Arhgef15, Arhgef16, Arhgef19, Arhgef25, Arhgef26, Arhgef5, Arhgef6, Arhgef9, Bcr, Cav1, Cdc42, Def6, Depdc1b, Dlc1, Dnmbp, Dock10, Dock11,
Dock6, Dock7, Dock8, Ect2, Fam13b, Farp1, Fgd1, Fgd2, Fgd3, Fgd4, Gmip, Gna13, Itsn1, Ktn1, Lbr, Mcf2, Mcf2l, Myo9b, Ngef, Ophn1, Pik3r1, Pik3r2, Plekhg1, Plekhg2, Plekhg3,
Prex1, Prex2, Racgap1, Ralbp1, Rasgrf2, Spata13, Srgap1, Srgap2, Srgap3, Stard13, Stard8, Syde1, Tagap, Tiam1, Trio, Vav2, Vav3, Ykt6
